Organism: Homo sapiens
Source: miEAA, GO Annotations indirect mature

microRNAs (337):
hsa-miR-3133, hsa-miR-4760-3p, hsa-miR-182-5p, hsa-miR-4788, hsa-miR-4524a-3p, hsa-miR-6769b-3p, hsa-miR-616-5p, hsa-miR-4287, hsa-miR-15a-5p, hsa-miR-4443, hsa-miR-5011-5p, hsa-miR-4668-3p, hsa-miR-3143, hsa-miR-3149, hsa-miR-203a-3p, hsa-miR-664a-3p, hsa-miR-5584-5p, hsa-miR-346, hsa-miR-1304-3p, hsa-miR-3157-3p, hsa-miR-548d-5p, hsa-miR-125b-5p, hsa-miR-502-5p, hsa-miR-6832-5p, hsa-miR-29a-3p,
hsa-miR-4643, hsa-miR-6809-3p, hsa-miR-218-5p, hsa-miR-548bb-5p, hsa-miR-370-5p, hsa-miR-6770-5p, hsa-miR-375-3p, hsa-miR-4684-5p, hsa-miR-5703, hsa-miR-27a-3p, hsa-miR-377-3p, hsa-miR-520f-5p, hsa-miR-29b-3p, hsa-miR-3150a-3p, hsa-miR-5692c, hsa-miR-378g, hsa-miR-6867-3p, hsa-miR-2116-3p, hsa-miR-26a-1-3p, hsa-let-7f-2-3p, hsa-miR-5688, hsa-miR-185-5p, hsa-miR-6840-3p, hsa-miR-548c-5p, hsa-miR-372-5p,
hsa-miR-4685-3p, hsa-miR-2110, hsa-miR-1236-3p, hsa-miR-4463, hsa-miR-548aj-5p, hsa-miR-23a-3p, hsa-miR-938, hsa-miR-650, hsa-miR-548ae-5p, hsa-miR-548av-5p, hsa-miR-6794-3p, hsa-miR-3121-5p, hsa-miR-1207-5p, hsa-miR-503-5p, hsa-miR-4775, hsa-miR-4484, hsa-miR-615-3p, hsa-miR-5584-3p, hsa-miR-324-3p, hsa-miR-3713, hsa-miR-3714, hsa-miR-744-5p, hsa-miR-1180-3p, hsa-miR-3065-3p, hsa-miR-548aq-5p,
hsa-miR-942-5p, hsa-miR-548ap-5p, hsa-miR-3664-5p, hsa-miR-548c-3p, hsa-miR-4328, hsa-miR-579-3p, hsa-miR-22-3p, hsa-miR-6833-3p, hsa-miR-298, hsa-miR-5579-3p, hsa-miR-8055, hsa-miR-7850-5p, hsa-miR-6726-3p, hsa-miR-765, hsa-miR-3940-5p, hsa-miR-29c-3p, hsa-miR-548k, hsa-miR-4763-3p, hsa-miR-6764-5p, hsa-miR-382-3p, hsa-miR-1267, hsa-miR-1277-5p, hsa-miR-450a-2-3p, hsa-miR-186-5p, hsa-miR-1-3p,
hsa-miR-26b-5p, hsa-miR-4764-5p, hsa-miR-16-2-3p, hsa-miR-7977, hsa-miR-224-5p, hsa-miR-3162-5p, hsa-miR-33a-3p, hsa-miR-3672, hsa-miR-6515-5p, hsa-miR-129-5p, hsa-miR-6721-5p, hsa-miR-548as-5p, hsa-miR-194-5p, hsa-miR-5689, hsa-miR-6892-3p, hsa-let-7f-1-3p, hsa-miR-146a-5p, hsa-miR-3187-5p, hsa-miR-3166, hsa-miR-548i, hsa-miR-4434, hsa-miR-4726-3p, hsa-miR-4769-3p, hsa-miR-425-5p, hsa-miR-195-3p,
hsa-miR-374b-5p, hsa-miR-498-5p, hsa-miR-532-3p, hsa-miR-629-3p, hsa-miR-205-3p, hsa-miR-4711-5p, hsa-miR-409-5p, hsa-miR-199a-5p, hsa-miR-4789-5p, hsa-miR-548ar-5p, hsa-miR-378a-5p, hsa-miR-369-3p, hsa-miR-6083, hsa-miR-410-3p, hsa-miR-383-3p, hsa-miR-105-5p, hsa-miR-4314, hsa-miR-548y, hsa-miR-6893-5p, hsa-miR-6511b-5p, hsa-miR-98-3p, hsa-miR-6874-3p, hsa-miR-5696, hsa-miR-3190-3p, hsa-miR-136-3p,
hsa-miR-1324, hsa-miR-374a-5p, hsa-miR-4469, hsa-miR-8485, hsa-miR-3692-3p, hsa-miR-96-5p, hsa-miR-8064, hsa-miR-151a-3p, hsa-miR-1910-5p, hsa-miR-548au-5p, hsa-miR-629-5p, hsa-miR-129-1-3p, hsa-miR-548x-5p, hsa-miR-6787-3p, hsa-miR-4528, hsa-miR-320a-3p, hsa-miR-26a-5p, hsa-miR-548w, hsa-miR-4305, hsa-miR-4784, hsa-miR-548aw, hsa-miR-548ab, hsa-miR-642a-5p, hsa-miR-4516, hsa-miR-6864-3p,
hsa-miR-183-5p, hsa-miR-548a-5p, hsa-miR-130a-5p, hsa-miR-148b-5p, hsa-miR-1246, hsa-miR-6768-3p, hsa-miR-23b-3p, hsa-miR-548an, hsa-miR-6750-5p, hsa-miR-6857-5p, hsa-miR-888-5p, hsa-miR-4491, hsa-miR-105-3p, hsa-miR-6500-3p, hsa-miR-668-3p, hsa-miR-3662, hsa-miR-4307, hsa-miR-5582-5p, hsa-miR-548j-5p, hsa-miR-3184-3p, hsa-miR-150-5p, hsa-miR-5692b, hsa-miR-124-3p, hsa-miR-217-5p, hsa-miR-451b,
hsa-miR-30d-3p, hsa-miR-4657, hsa-miR-155-5p, hsa-miR-665, hsa-miR-302c-5p, hsa-miR-5580-3p, hsa-miR-142-5p, hsa-miR-195-5p, hsa-miR-513c-3p, hsa-miR-494-3p, hsa-miR-3167, hsa-miR-562, hsa-miR-30e-3p, hsa-miR-664b-3p, hsa-miR-769-5p, hsa-miR-6817-5p, hsa-miR-877-3p, hsa-miR-3612, hsa-miR-501-5p, hsa-miR-3663-3p, hsa-miR-200b-5p, hsa-miR-944, hsa-miR-4465, hsa-miR-411-5p, hsa-miR-6511a-5p,
hsa-miR-125a-5p, hsa-miR-4486, hsa-miR-8081, hsa-miR-4713-5p, hsa-miR-9-5p, hsa-miR-5189-5p, hsa-miR-6865-3p, hsa-miR-651-5p, hsa-miR-6833-5p, hsa-miR-548am-5p, hsa-miR-6763-5p, hsa-miR-7113-3p, hsa-miR-99b-3p, hsa-miR-299-3p, hsa-miR-15b-5p, hsa-miR-548ad-5p, hsa-miR-6757-3p, hsa-miR-342-3p, hsa-miR-548l, hsa-miR-4696, hsa-miR-139-5p, hsa-miR-148b-3p, hsa-miR-3606-5p, hsa-miR-34a-3p, hsa-miR-1468-3p,
hsa-miR-1185-1-3p, hsa-miR-548ak, hsa-miR-513a-5p, hsa-miR-483-5p, hsa-miR-216b-3p, hsa-miR-3183, hsa-miR-2909, hsa-miR-1297, hsa-miR-340-5p, hsa-miR-6854-5p, hsa-miR-4507, hsa-miR-4742-3p, hsa-miR-6808-5p, hsa-miR-1260b, hsa-miR-6886-3p, hsa-miR-1182, hsa-miR-92a-1-5p, hsa-miR-5590-3p, hsa-miR-3150b-3p, hsa-miR-32-3p, hsa-miR-6716-5p, hsa-miR-4678, hsa-miR-5683, hsa-miR-4699-5p, hsa-miR-200a-5p,
hsa-miR-1285-5p, hsa-miR-367-5p, hsa-miR-2276-5p, hsa-miR-4733-5p, hsa-miR-876-5p, hsa-miR-548f-5p, hsa-miR-34a-5p, hsa-miR-1827, hsa-miR-6839-3p, hsa-miR-6822-5p, hsa-miR-23c, hsa-miR-496, hsa-miR-1305, hsa-miR-612, hsa-miR-9500, hsa-miR-500a-5p, hsa-miR-6733-3p, hsa-miR-495-3p, hsa-miR-940, hsa-miR-4499, hsa-miR-92a-3p, hsa-miR-548o-5p, hsa-miR-4639-3p, hsa-miR-345-5p, hsa-miR-5697,
hsa-miR-1910-3p, hsa-miR-1915-3p, hsa-miR-3646, hsa-miR-335-5p, hsa-miR-197-3p, hsa-miR-548g-5p, hsa-miR-6734-3p, hsa-let-7b-3p, hsa-miR-29a-5p, hsa-miR-16-5p, hsa-miR-6810-5p, hsa-miR-6860, hsa-miR-8054, hsa-miR-3606-3p, hsa-let-7a-3p, hsa-miR-1185-2-3p, hsa-miR-4723-3p, hsa-miR-548b-5p, hsa-miR-874-3p, hsa-miR-190a-3p, hsa-miR-409-3p, hsa-miR-21-5p, hsa-miR-513a-3p, hsa-miR-548h-5p, hsa-miR-590-5p,
hsa-miR-559, hsa-miR-548ay-5p, hsa-miR-3168, hsa-miR-4768-5p, hsa-miR-30a-3p, hsa-miR-302a-5p, hsa-miR-7853-5p, hsa-miR-4662a-3p, hsa-miR-1285-3p, hsa-miR-28-3p, hsa-miR-3667-3p, hsa-miR-5590-5p

microRNA set: regulation of protein export from nucleus (GO:0046825)
